Organism: Homo sapiens
Source: Harmonizome dataset PFOCR Pathway Figure Associations 2023
Set type: pathway

Genes (10):
ATM, BRCA1, CDC25A, CDC25C, CDK2, FANCD2, MDC1, MDM2, MRE11, RAD50

Set: PMC2655678__F1
ATM activation in response to DNA DSBs (Pathway Figure Optical Character Recognition, )
Study: PMC2655678
Link: https://pfocr.wikipathways.org/figures/PMC2655678__F1.html
